# belly spot

Organism: Mus musculus (genes given as human orthologs)
Source: Harmonizome dataset MPO Gene-Phenotype Associations
Set type: phenotype
Association: gene-phenotype associations from phenotyping studies of knockout mice
Measurement: association by various assays depending on phenotype

the appearance of a round area of white fur on the belly (Mammalian Phenotype Ontology, MP_0000373)

Genes (31):
ADAMTS20, COP1, DOCK7, EDNRB, EIF3C, GLI3, GPC3, GPR161, GTF2IRD1, KIT, KITLG, LMX1A, MCOLN3, MITF, MYO10, MYSM1, PAX3, PAX6, PCBD1, PFAS, PLXNB2, PTCH1, PXDN, RPL24, RPL38,
RPS7, RUVBL2, SEMA4C, SOX10, TYR, ZIC2

Link: http://www.informatics.jax.org/searches/Phat.cgi?id=MP:0000373
